Organism: Mus musculus (genes given as human orthologs)
Source: Harmonizome dataset ChEA Transcription Factor Binding Site Profiles
Set type: transcription factor binding site profile
Association: gene-transcription factor binding site profile associations from low-throughput or high-throughput transcription factor functional studies
Measurement: association by data aggregation

Genes (1686):
SLCO6A1, ZNF407, ALG5, USP7, TDRD3, TBC1D12, FAM3B, TBC1D32, TAF7, PMF1, UBR3, RTTN, ACTBL2, TOP1, OR1J2, MCRS1, DFFA, SMG7, PTBP3, SPSB1, ANKH, TOPORS, PGK2, KLHL13, CD47,
FCRL5, SRSF7, ARHGEF11, GALK2, MAGOHB, SGF29, MRPS26, LPCAT1, NSF, CSE1L, DCP1A, PSMA3, SLC25A14, EEF1E1, OR4C15, INTS10, TKTL1, RNGTT, ARGLU1, HS3ST3A1, NME4, TMEM60, DUSP22, CIRBP, ALOX15,
EID2, DCAF12L1, POLR2M, ANAPC10, OR10J5, CDH2, SMC3, CPT1C, CDK14, OR8H1, FOXA3, YTHDF1, C5orf24, ZC3HC1, PCSK1N, MS4A10, RGS12, INTS2, DYRK1A, AKR1B10, BAZ1B, TMCC2, GPR174, GFM2, XPO4,
MRS2, PPM1D, ZW10, GPR141, MKRN3, USP9X, FBXO8, NMBR, CLIP1, TAB2, HIC2, ECM2, SAMD10, H2AX, PTPN11, RBPJL, MANEA, TAPT1, TNRC18, C19orf47, CDC50B, C20orf96, ERO1B, IL6R, ZDHHC2,
PKNOX2, DUSP8, ANKEF1, NEK8, DNER, ZFHX4, NIN, COX7C, SPICE1, ZHX3, DIPK1C, RSPH6A, TMEM131L, RPS9, PDGFD, HDIP1, AMELX, SREK1, CEP135, SLC16A7, ZNF280C, ZNF207, MCM6, OR2A25, LOX,
PTEN, SAMSN1, SNX12, DPT, PTPRN, GEMIN8, PI4KB, RNMT, HUWE1, ERBIN, EFS, C9orf43, CD74, PCDH15, CHRNB4, MOB1A, RANBP9, DAPP1, FBXW7, POFUT2, SPPL2B, ACTN4, EQTN, CXCL9, KRCC1,
APOE, SLC30A1, ANP32A, LRRFIP1, ZNF449, GNG4, HOMER1, NAP1L2, CLDN2, ALCAM, FAM111A, MUC13, GDPD1, PPIL2, IQCC, NDUFS7, NSMF, MYO5B, CCDC127, TAX1BP1, TMCC3, ASCC1, LSG1, TMEM144, TMEM160,
KRTAP16-1, TUBB6, TFAP2C, BEND6, REPIN1, TTC14, GAREM1, AKAP9, PURA, SLC25A28, COPS8, CDNF, CDK8, SOX30, MAP2, BIRC6, LTAP1, ZG16, WDR4, INSIG2, BCAS2, SGK1, ZSWIM1, TCTN3, EID1,
SLC27A5, SMAD2, TMPO, CDK5R2, RPS12, PAK2, PIGP, RNASE10, AXDND1, GPCPD1, SFTPD, DNAAF10, MCF2, ILKAP, THAP12, ZSWIM5, STAC, GNAZ, TLR4, DNAJB11, LBH, CHIC1, POGLUT3, GFM1, CMKLR1,
NPEPL1, PAPSS1, RASSF3, KCNH3, MLST8, NXT2, ROR2, RFESD, AP4M1, PBDC1, CEP68, EXOG, CIMAP1C, CXorf38, BCOR, TMEM260, LUZP1, LYRM2, RND3, MRPL55, GOLGA7B, LRRC20, TBCE, TAS2R14, PDS5B,
FNTB, YAP1, CEP78, SNAP25, ROMO1, OR8A1, KCTD12, RNF139, DRAM2, ZNF672, ARID4B, ZNF226, GFOD1, P4HB, PTGFRN, KHDRBS3, SNX19, DAZAP1, DUSP7, RACK1, GPRASP1, POU2F1, CAVIN1, HMGXB3, FANCL,
NKTR, PGBD5, GLRX3, NENF, CCNA2, HEMK1, FAM110A, STRAP, KDM1A, TMEM9B, FHOD3, FOXO1, BCL6, KIAA1755, PARD6B, BRCC3, IL17F, CLEC1B, KLRD1, INIP, TSC22D3, CNOT10, CTBP2, CLPTM1, B3GAT2,
PALS2, IFNA4, TGFA, BABAM1, CNOT9, NSRP1, MRPL16, TCIM, ZNF358, XIAP, ATXN2, SNRPN, RHOA, DYNC2LI1, H3C3, MRPS27, RING1, PDE7A, PCDHB10, SLC6A2, SLC35A4, ABRA, CDC42SE2, RGS1, CUEDC1,
SLC38A2, SH3BP4, PANK2, LEPROT, TCP11X2, LASP1, H2AC6, EFHB, POLRMT, ITM2B, GPR21, ATP11A, PFDN1, IL17D, CIPC, DCUN1D5, FSD1L, LAMB2, TXNL4A, DCSTAMP, OR6C3, ZNF324, FAM135B, ASB9, GPHN,
COX8C, AHRR, WDR53, DNAJC16, MEF2B, DTNBP1, DCAF8, ZCCHC14, OR2L2, TRAPPC8, OR10W1, SRSF1, MOBP, SNX15, CYTH2, SUCNR1, ARHGAP10, PCDHB16, PLEKHF2, PTPN1, NIM1K, UBXN2A, GNL3, CSH1, CDK11B,
MISP, UBE2B, NUP43, PPP2R2C, TMEM198, TBCA, COQ2, RPL31, SPRR2F, DTWD1, CMAHP, PALM, HINFP, KRTAP6-1, THBS2, KRT76, KCNQ3, UTP18, ICAM5, BEND7, KLHDC1, DDX31, C19orf67, COX6A1, TREX2,
MREG, SCGN, TLR7, KANSL3, LIF, KLF5, SPINT4, OR4D11, CD163, GTSF1L, OR5B3, NEO1, WTIP, MYDGF, ZNF213, CCT6A, SIK1, HJV, CREB3L3, BTN2A2, TRAK1, OR5M11, SEC62, DENND5B, ABI1,
SYNRG, ATRNL1, GORAB, SERPIND1, STARD3NL, PDCD2, LRATD1, FUT9, TPRN, TESK2, VEPH1, KCNU1, CREBBP, ADAM12, MTHFD1, CCDC88A, GJC1, DAND5, SMC4, POLR2J, REEP2, TBX22, CHGA, SORL1, CCDC172,
CADPS, ACAA1, YWHAG, RYBP, GRIN2D, AHCYL2, PCNX4, HPRT1, FNBP1L, HES7, SEPSECS, SLITRK5, TFAP4, TRAPPC1, ZBTB21, PRKAR1A, RPTN, VEGFD, CCDC174, OR52K2, SF3A2, CCDC166, ESR1, LAMA1, INTS11,
KHSRP, UTS2, DRD2, UXS1, LIPT2, AGTR1, PRPF40B, RIT1, ANO9, ST8SIA2, SERINC1, CCN5, LOC646862, OR5K3, EPS8, PDIA3, HECTD2, ING1, NME8, PAN3, C21orf91, SLC6A20, CCNB2, CD247, OGA,
XK, STAM, LSM12, OR5K1, PBX3, ADGRL1, ARMC8, TMIGD1, GTF3C1, OR52J3, ARHGEF18, CYP19A1, MED4, TKTL2, RIC8B, SERPINA5, NCKAP5, NALCN, SMARCC1, TMEM126A, MACROD1, ARL8A, EHD1, AMHR2, B3GAT3,
ATM, TM9SF2, ZNF35, UBB, PZP, PPP1R1C, DPYSL5, YRDC, JAK3, RARA, LGALS3BP, METTL21A, SLC66A2, PLPP7, UNC45A, TPK1, PPBP, OR2AG1, AVPR1A, DUSP28, GGT7, STK38L, FBN2, LRP1, COX5A,
RIMS2, NFKBIZ, TMTC3, IGFBPL1, OR8D2, FOXJ3, LMOD2, PAIP2, IKBIP, ATRIP, SLC44A3, GNB5, MTVR2, SIAH2, HOXB8, SPAM1, MRGPRX2, COLGALT2, KIFBP, PPP2R5A, METAP2, ARG1, SHISA2, DNM1L, PRELID3B,
RNF125, LARGE1, SASH3, ZRANB1, GOLIM4, PRIMA1, CTSF, CADM1, TLX1, GPR157, CACHD1, CPSF1, LRRC61, PDSS1, HPS3, RNF149, IRX4, ZWINT, POU1F1, INTS14, PPP2R5B, MIS18BP1, HNRNPH1, TJP1, ARMCX1,
NME7, ORC1, RMI1, SIDT2, VAV3, HEPH, LMAN1, PCIF1, TSLIG3C, TMEM167A, HBQ1, EVL, SCHIP1, KRTAP4-7, TTC3, EIF3F, HEXIM1, POU4F1, BBS1, GOLT1B, RNF19A, COX4I1, ADCY5, SAV1, MRPL45,
WRNIP1, MAK16, SLC12A2, MTFR1, EEF1AKMT1, ATP6V1B2, NEFM, ZDHHC16, KCTD13, POMC, SOCS5, GARRE1, RBM15B, NMT2, ARRDC4, PHF10, UBE2Q1, DYNLT5, H4C12, SLC24A2, C12orf57, VHL, C1orf35, MED10, POLM,
RABL6, OR10G9, NUCKS1, BET1, FZD5, SLC12A5, C1QTNF2, SESTD1, CCNL1, TCEAL8, FXYD4, SHOX2, RASGEF1C, LPCAT4, OR5M10, ALLC, ATPAF1, ASPN, MRAP, VEGFA, MACROD2, CLVS1, RNF14, OR6C1, ZNF654,
TSGA10, DYNC1H1, RHOT1, SEL1L3, ADAMDEC1, SAG, DYNC1I1, RDM1, SCAF11, TMED4, ZNF665, GCFC2, MCM8, OR4C13, MAP3K5, HSFY2, MTG2, SELENOT, TTPAL, UBE2J1, DENND5A, XKR9, BATF, UBTD1, CHRNA5,
MAP6D1, RPS27, LYPD6, GNAI3, RGL1, OR5J2, GREM2, RBMS2, CELSR3, HRK, CRYGS, ERG28, FEN1, PPP1R11, CISD2, ACTG1, LILRB4, TRAM2, NR0B1, KRTAP13-1, FGFBP3, ANGPTL3, ZNF398, FABP4, NRG4,
NUP42, SLC71A1, TLK2, EPHB6, BLOC1S6, APOF, USP30, PANK3, CRYBA4, LSM3, RXYLT1, NRIP2, GAR1, SNRPD3, DUSP2, NAP1L3, EML6, CASP12, RELA, ARL4C, SCG3, C16orf46, RPL14, SRSF5, FAM91A1,
MYEF2, CD200R1L, DPH7, ZNF784, SNRNP48, JADE3, CHML, ZNF606, L3MBTL4, NPNT, ARFGAP3, ALMS1, OR6F1, KLHL8, MGAT5B, SLC25A3, PTH1R, POLR2G, KIF5B, ZNF653, HEXA, CDPF1, PABIR1, STX16, CASQ2,
DNAAF1, LIN28B, SPRR2D, ZBTB9, AP3S1, KCNIP1, RFX6, INTS3, ARHGAP44, IL21, MISO1, PPIP5K1, CACYBP, NELFE, WNK1, PAWR, OGFOD2, AKTIP, CD209, DNAJA3, RBM41, LRP10, B4GALT4, RBMX2, TMEM126B,
HTR3A, KDM7A, OR10G4, BRME1, CPEB2, TFG, OR4N2, SF1, P4HA2, EGFR, CUL1, TMEM151A, MAPK15, CLCC1, SRPK2, TBC1D19, C1orf54, ZBTB8A, ABHD16A, MTSS1, OR2H2, PRKG1, PALS1, HSF1, ARID5A,
SLC25A16, TPH2, PWWP2B, LMNB2, ZFYVE16, MAPT, SNRPE, RBMXL2, KDM4C, LETMD1, CYRIB, ARF4, USP50, HOATZ, GALNT1, JAG1, IL2RG, H1-2, ZNF274, SAMD3, OR1A1, RBM17, MTMR6, HARBI1, PRTG,
BRINP1, PABPC5, OR4A5, SSBP1, TCFL5, RDX, RAD54L2, KCNH7, OR12D2, BPIFA3, FXR2, SAT1, RPL10, CEBPA, CCNI, PTPN4, TMTC4, MCAM, ARAF, CCDC92, STX12, TMEM255A, RBFOX2, OR10G7, DUS3L,
BNC1, ATP6V0C, MLX, NSUN3, CTPS1, AFG3L1P, CREBZF, PTRH2, PSMA4, KLHL21, EFCAB5, PCCB, GLOD5, WDR1, NOL10, NOTCH2, CDC50A, GEMIN6, TSPOAP1, CAMLG, AP5S1, TSLP, KEAP1, OR2AG2, MTF2,
TRMT1, CLCN2, DSTYK, MAL2, VSTM2L, MYH10, ZP1, VARS2, EIF4E3, MPC2, OR5B21, MED14, AGAP1, VPS37A, RIOX1, TTC24, MAN1A2, TBC1D7, TNFRSF18, FBXL15, TP53INP2, IMP3, ZNF260, SLC9D1, KLHL31,
TMEM165, SLC7A11, ATP9A, CHMP4B, LIN7A, MAD2L1, CDK18, ODC1, SULT1D1P, MRPL1, CEP19, RNF133, MYOM1, NEK7, IL27RA, SUGP2, OR2T8, OPTC, PEX7, SYNGR2, CYP11A1, THAP3, TBL1XR1, SPPL2A, DCN,
PORCN, TMEM185A, OR4K1, VOPP1, MAGED1, ING3, NDP, OR10J1, TSLIG3A, CS, SMARCC2, FTMT, NR2F2, DYNC1LI1, ARHGEF39, TENM2, GK, TSHZ2, OSER1, MTRF1L, OR5AR1, GPR149, OSGIN2, ZNF367, HTR1A,
EFEMP2, ZFP2, SPRR1B, ZNF420, AQR, FRZB, STAT4, PLXNC1, SGSM3, ABT1, GARS1, BMP15, PLF, SMPD4, TAS2R7, ZNF426, TMCO1, EMC10, FRMD3, GPSM2, UBN2, IFITM5, STX7, SIN3B, TTYH3,
GLRA2, HES5, CFAP20, UBE2M, SYPL2, OR7E24, PTPN2, SSBP2, TSPYL1, ALG13, SLC2A13, GMDS, IFNA14, UGT2B7, GLDN, PPA2, UROC1, ACSS3, ZBTB1, PTN, PACRGL, MTMR2, TPP2, POLA2, ASB11,
CHMP3, TGM2, RBM12, ADRA1B, PRX, SNX16, CPNE3, KCTD8, VASH2, FAM117B, ADGRF2P, CACNG2, ASB16, DHX36, ABCC4, DNAI1, KLRG1, FBXL4, FMN1, HNMT, ADPRH, CDC42SE1, PPP3R1, OASL, PRKCSH,
NPM1, OR9K2, LCE5A, GPATCH11, PIK3CB, GOLPH3L, NUP62, RELCH, GATB, PPIP5K2, ZXDC, CLN3, UGT8, RPL32, SEC22B, UGT2B10, ZMYND19, NOD1, NTSR1, PPP6R1, FNBP4, AKIRIN1, CHPT1, GABRG1, ACAT2,
MIB1, PSMG3, ACSBG2, TEX12, KLRC2, SOX4, COPS5, AHI1, SQLE, OARD1, CRTAP, TAAR9, SGPP2, OR6X1, BORCS5, SORCS1, OR1N1, OR13F1, MYH8, PCBP2, USP9Y, SPDL1, PLPP6, ANKRD40, QKI,
FDFT1, MRPL35, CST8, ORMDL1, ERRFI1, GIPC1, CYP2E1, GPM6B, TRAPPC2L, PRKAR1B, AICDA, GBP4, GSK3B, PAFAH1B1, CFHR1, NR1D1, IFNA2, ACOT9, FABP7, DAD1, ZBED5, CBL, FOXC2, DRD5, TSPAN13,
SCRIB, TRAM1L1, ATP1B4, DLX3, PCDHB15, HS6ST3, STMN2, CDT1, SPTA1, CD300C, TAGAP, H2AC4, PACS1, NHLH2, LYSMD2, DIPK2A, RP1, FGD6, AQP8, CEBPB, MFSD1, PI4K2A, ZC3H8, OR10A5, SLC6A4,
TENT4A, TAFAZZIN, OVOL1, BNIP2, STIMATE, SERINC3, CA3, C4orf33, BMP1, USP8, PTPRS, KLHL20, MEGF10, EEF1G, RANBP3, AKT1, OR8D1, RP2, LOC100505767, SNTN, MBL2, TMPRSS11D, PDE1A, PDK1, YWHAE,
DOCK1, TDG, IGSF1, ERP29, RAB11FIP2, SUSD4, GPR158, LEF1, DYRK3, FASTKD3, FAM110B, WIPI2, POLE, WNT9A, COG1, OR2T1, ENOX2, CCDC7, C1GALT1, MNAT1, CHMP5, GTF2A2, MMAA, FYN, METTL13,
ZBTB24, BMP5, KCNG3, ADAM2, RBFA, WDR33, TCF25, CA8, SLX4IP, C10orf88, POMGNT2, IL38, RPL10A, DPPA3, CAMK2D, NTN5, RXFP1, RABGAP1, INTS15, GSC, EPC2, MCL1, TOB1, NRF1, DACH2,
IL17RA, C1orf159, NRBP1, ZFYVE27, KIFAP3, COL8A1, BRD9, OR7C2, PMEPA1, HOMER2, AP4S1, ZNF629, HTR2C, LIAS, EXOSC9, BMP2, WDR25, MARK3, MIER3, KAT14, TRIM13, AP5B1, RREB1, TXNRD1, MGAT2,
MTMR9, TPSG1, B4GALT2, SLF1, TRIM5, VDAC3, HNRNPA1, MRPL21, SACM1L, CYP26A1, MOB2, SCRG1, CWC15, IGDCC3, ALDOC, ASNS, ADAM20, PROSER1, TAB3, TTC32, SLC25A47, FHAD1, NRARP, DUS1L, TMEM242,
TRPC7, EXOSC5, RNF113A, KBTBD12, CNR1, TENT2, SYT7, DLX4, NDUFC1, RPL7L1, ADAM23, SEC24C, PUS10, GCK, UFM1, MAPKAPK2, KIF13A, MYOZ2, P4HA1, DDX56, CLEC4F, CLPX, ARF1, EDIL3, PIP4K2A,
PDGFB, EDAR, LRRC40, P2RY10, METAP1, ZNF566, ERGIC3, FBXL5, ACTR8, DDIT4, AVIL, UFSP1, ACER1, INSYN1, CYSLTR1, CDKN1B, TMEM234, RIPPLY3, STXBP3, KLHL24, DPM1, CC2D1B, ADAM21, TMEM69, CNTN1,
SEC23B, TIMM50, PNMA1, CNOT4, USF2, GNA12, HMGN1, TAS2R31, GPC3, TRPS1, DNAJB3P, NNAT, ZFP91, EIF2A, H2AC14, CTNND2, BMPER, ATP5IF1, LOC100506944, OR6C6, RPRML, WSB2, CENPC, IL1RN, NUDT10,
EHMT1, RBM3, HERC4, H4C4, FAM13C, NFATC2IP, OR7D4, TFDP1, TAF9B, SPRY2, GTF2F1, FYRD1, CD276, PCGF6, KCNK9, CRLS1, PDE4DIP, RARS2, DSC2, BARHL2, PPP1R10, SLC35B4, TMPRSS3, CADM4, FOSB,
RAPGEF6, CDK2AP1, ZBTB46, UBQLN4, CSNK1E, G2E3, ZNF143, TAS2R3, KRT1, SMG8, MSRB2, SMC6, PKIB, GHITM, LY96, VPS37C, OR5P3, HAT1, PURB, NTSR2, IGF1R, SPMIP9, WBP2, SPRR3, OR1L6,
LMBRD1, DDX19B, MAP4K1, NSDHL, ADCK1, UBE2E1, EN2, APLN, CYCS, TPP1, PTOV1, TP53I11, TACO1, SERPINA10, DHX29, DOCK3, KLF11, DNAJC25, SLC4A7, POLR2A, CP, COX16, OR6C65, SGTA, GFRAL,
ZMAT2, IPCEF1, TRPM3, FGF14, LMLN, SLC16A13, AHCY, SRXN1, DHX34, ZNF217, CD55, BCL6B, EIF4G1, H4C3, DDX3Y, RAD23B, PRPS1L1, EIF5A, SEH1L, REG1B, RFC2, EIF4H, SEMA4F, FCHO2, H2BC6,
PLXNB1, SLC38A9, EPHX2, COLEC10, KERA, SMG9, ZNF180, NR3C1, CSTPP1, PSD3, SMS, ATP6V1E1, STK31, AMY2A, STOML3, CFAP20DC, PKIG, TOP2B, AIG1, LOC101928991, DMRT3, ITSN2, NAGPA, NDRG4, OR5AC2,
CA11, PAIP1, UAP1, COMMD3, ADAD1, LDB2, EPM2A, FARS2, TRIM62, PTGR1, DCUN1D1, PANX1, BHLHE22, SDCCAG8, RTRAF, TRIM38, SDF4, PRPS2, SULT1E1, MAP2K2, SEZ6L2, MAP3K9, OR6C76, SNTB1, CATSPERD,
PSAT1, SRARP, CPNE4, OR10J3, FOXE1, TMEM33, SYVN1, OR8I2, USP26, FOXD1, OR4C11, BARX1, GNAI1, CYP17A1, PHC3, PLEK2, SMYD3, EFR3A, HFE, ETNPPL, CCDC82, CCNF, LRBA, LAMP1, RILP,
MID1, GATAD2B, CLCA4, KDM3A, RARB, HNRNPH2, CCNB3, SNCA, CIDEA, NR2E1, ASNSD1, GSE1, PIM3, S100G, LPGAT1, SLC16A1, RASSF6, ANKS3, WDR77, SFPQ, COA4, RFWD3, SRPX2, TCEANC, EEF2KMT,
OR13J1, ACKR4, RBM5, OR8G2P, FGB, PHAX, POLR3F, CCDC169-SOHLH2, COP1, BBS5, RCOR3, LHX8, TUB, CPA3, HLX, OR2AK2, BLCAP, PIP4K2C, ELP3, RBP7, UTF1, MYLK3, CDH4, RAD23A, RAB18,
GPM6A, ZNF638, TMEM64, NF2, SURF6, PCDHB19P, BTC, PTGER1, MAP3K11, OR5V1, FBXO34, SLC31A2, UXT, ERCC6L2, SBSPON, TIPRL, NDNF, NSMAF, ESD, ABCC10, NR2E3, XXYLT1, SUPT16H, ADTRP, MPI,
MAP3K2, LEMD2, GLUD1, UBR7, DNAAF9, PSMD12, TNR, IQSEC3, VCPKMT, CEL, SULF2, SHISAL2B, HSP90AA1, ACTR1B, USP21, SPMIP5, RPS6KA5, EML4, RNF130, OR5L2, NT5M, GZF1, CDH22, SESN2, XKR4,
SLC25A39, RBBP7, VIP, PEX26, DPF2, ISOC1, RALBP1, TADA1, UVRAG, SRRM2, CARF, TMX3, HSPE1, SDHAF4, UBE2D2, NDUFB4, GABRR1, PLGRKT, PRKD1, CLEC6A, ACOXL, CST11, MBD6, OR2AT4, FKBP3,
TCHHL1, TMPRSS15, KCNH2, POLR2B, UCP1, CHUK, APOBEC1, NDUFB3, TRAT1, FSHB, MFGE8, OR52B6, H2BC4, ZCCHC7, SLC16A11, SLC25A24, SFT2D1, ANK2, PALM2AKAP2, FBXO5, DEPDC1, FITM2, CDC42BPB, PLN, IBA57,
SMURF1, CMKLR2, DHRS13, NR1H4, ASPH, CHMP2A, LUC7L, NLRP9, SCAI, CNTN3, LZTR1

Gene list: REST-19997604-NEURONS-MOUSE
Study: PMID:19997604
